centriole
Schizosaccharomyces pombe, Gene Ontology annotations

A cellular organelle, found close to the nucleus in many eukaryotic cells, consisting of a small cylinder with microtubular walls, 300-500 nm long and 150-250 nm in diameter. It contains nine short, parallel, peripheral microtubular fibrils, each fibril consisting of one complete microtubule fused to two incomplete microtubules. Cells usually have two centrioles, lying at right angles to each other. At division, each pair of centrioles generates another pair and the twin pairs form the pole of the mitotic spindle.

Identifier: GO:0005814
Parent terms: is a intracellular membraneless organelle; part of microtubule organizing center
Aspect: cellular component
Evidence codes: IBA biological aspect of ancestor

Genes annotated directly (1):
- SPOM_SPAC1687.14C (calcium-binding protein): is active in, IBA
